Organism: Homo sapiens
Source: miEAA, GO Annotations indirect mature

microRNAs (183):
hsa-let-7c-5p, hsa-miR-103a-3p, hsa-miR-106a-3p, hsa-miR-1207-5p, hsa-miR-1229-3p, hsa-miR-1238-3p, hsa-miR-124-3p, hsa-miR-1253, hsa-miR-125b-5p, hsa-miR-1266-3p, hsa-miR-129-5p, hsa-miR-1292-3p, hsa-miR-1321, hsa-miR-1343-3p, hsa-miR-139-3p, hsa-miR-142-3p, hsa-miR-143-3p, hsa-miR-1468-5p, hsa-miR-1538, hsa-miR-1827, hsa-miR-185-5p, hsa-miR-192-5p, hsa-miR-196a-5p, hsa-miR-1976, hsa-miR-203a-3p,
hsa-miR-215-5p, hsa-miR-218-5p, hsa-miR-223-3p, hsa-miR-2355-5p, hsa-miR-23a-5p, hsa-miR-23b-5p, hsa-miR-3074-5p, hsa-miR-3121-5p, hsa-miR-3130-3p, hsa-miR-3150b-3p, hsa-miR-3154, hsa-miR-3179, hsa-miR-3182, hsa-miR-3198, hsa-miR-3199, hsa-miR-32-5p, hsa-miR-3202, hsa-miR-324-5p, hsa-miR-331-3p, hsa-miR-335-5p, hsa-miR-342-3p, hsa-miR-3610, hsa-miR-3612, hsa-miR-365a-5p, hsa-miR-365b-5p,
hsa-miR-3672, hsa-miR-3915, hsa-miR-3922-5p, hsa-miR-3928-3p, hsa-miR-4258, hsa-miR-4270, hsa-miR-4279, hsa-miR-4306, hsa-miR-4307, hsa-miR-4309, hsa-miR-4328, hsa-miR-4426, hsa-miR-4434, hsa-miR-4436b-3p, hsa-miR-4438, hsa-miR-4441, hsa-miR-4464, hsa-miR-4476, hsa-miR-450b-5p, hsa-miR-4514, hsa-miR-4516, hsa-miR-4525, hsa-miR-4537, hsa-miR-455-3p, hsa-miR-4632-5p,
hsa-miR-4643, hsa-miR-4644, hsa-miR-4647, hsa-miR-4653-3p, hsa-miR-4655-5p, hsa-miR-4659a-3p, hsa-miR-4659b-3p, hsa-miR-4662b, hsa-miR-4692, hsa-miR-4695-5p, hsa-miR-4707-3p, hsa-miR-4707-5p, hsa-miR-4722-3p, hsa-miR-4735-5p, hsa-miR-4736, hsa-miR-4739, hsa-miR-4740-3p, hsa-miR-4742-5p, hsa-miR-4745-3p, hsa-miR-4748, hsa-miR-4756-5p, hsa-miR-4763-3p, hsa-miR-4766-5p, hsa-miR-4770, hsa-miR-4775,
hsa-miR-4784, hsa-miR-4793-3p, hsa-miR-4794, hsa-miR-4798-5p, hsa-miR-483-5p, hsa-miR-484, hsa-miR-486-3p, hsa-miR-486-5p, hsa-miR-498-5p, hsa-miR-501-5p, hsa-miR-5010-5p, hsa-miR-506-3p, hsa-miR-5091, hsa-miR-5190, hsa-miR-532-5p, hsa-miR-548c-3p, hsa-miR-5587-3p, hsa-miR-5703, hsa-miR-5739, hsa-miR-576-3p, hsa-miR-583, hsa-miR-590-3p, hsa-miR-6088, hsa-miR-614, hsa-miR-615-3p,
hsa-miR-642a-3p, hsa-miR-642b-3p, hsa-miR-650, hsa-miR-6504-3p, hsa-miR-6516-5p, hsa-miR-659-3p, hsa-miR-664a-5p, hsa-miR-670-3p, hsa-miR-6721-5p, hsa-miR-6727-3p, hsa-miR-6731-5p, hsa-miR-6735-5p, hsa-miR-6742-3p, hsa-miR-6743-3p, hsa-miR-6746-3p, hsa-miR-6747-3p, hsa-miR-6754-5p, hsa-miR-6758-3p, hsa-miR-6760-5p, hsa-miR-6763-3p, hsa-miR-6770-5p, hsa-miR-6778-3p, hsa-miR-6783-3p, hsa-miR-6789-3p, hsa-miR-6795-3p,
hsa-miR-6795-5p, hsa-miR-6808-5p, hsa-miR-6825-5p, hsa-miR-6826-3p, hsa-miR-6841-3p, hsa-miR-6852-5p, hsa-miR-6864-3p, hsa-miR-6869-3p, hsa-miR-6875-3p, hsa-miR-6876-5p, hsa-miR-6878-5p, hsa-miR-6879-5p, hsa-miR-6885-3p, hsa-miR-6887-3p, hsa-miR-6887-5p, hsa-miR-6893-5p, hsa-miR-7106-5p, hsa-miR-7109-5p, hsa-miR-7151-3p, hsa-miR-7152-5p, hsa-miR-7162-5p, hsa-miR-765, hsa-miR-7843-5p, hsa-miR-8052, hsa-miR-8085,
hsa-miR-877-3p, hsa-miR-877-5p, hsa-miR-92a-3p, hsa-miR-92b-3p, hsa-miR-939-3p, hsa-miR-940, hsa-miR-96-5p, hsa-miR-99b-3p

microRNA set: regulation of phagocytosis (GO:0050764)
